Pathway: Mexiletine Action Pathway
Species: Homo sapiens
Database: PathWhiz, Enrichment Map gene sets
Identifier: PW000382

Genes (47):
- KCNE2 (potassium voltage-gated channel subfamily E regulatory subunit 2)
- KCNH2 (potassium voltage-gated channel subfamily H member 2)
- CACNA1H (calcium voltage-gated channel subunit alpha1 H)
- ATP1A1 (ATPase Na+/K+ transporting subunit alpha 1)
- ATP2A2 (ATPase sarcoplasmic/endoplasmic reticulum Ca2+ transporting 2)
- ATP1A4 (ATPase Na+/K+ transporting subunit alpha 4)
- ATP1A3 (ATPase Na+/K+ transporting subunit alpha 3)
- CHRM2 (cholinergic receptor muscarinic 2)
- TPM2 (tropomyosin 2)
- SNTB1 (syntrophin beta 1)
- KCNQ1 (potassium voltage-gated channel subfamily Q member 1)
- SLC8A1 (solute carrier family 8 member A1)
- PLN (phospholamban)
- TPM1 (tropomyosin 1)
- KCNIP2 (potassium voltage-gated channel interacting protein 2)
- ABCC9 (ATP binding cassette subfamily C member 9)
- KCNJ5 (potassium inwardly rectifying channel subfamily J member 5)
- DLG1 (discs large MAGUK scaffold protein 1)
- KCNJ8 (potassium inwardly rectifying channel subfamily J member 8)
- KCNE1 (potassium voltage-gated channel subfamily E regulatory subunit 1)
- KCNK1 (potassium two pore domain channel subfamily K member 1)
- ATP1B3 (ATPase Na+/K+ transporting subunit beta 3)
- SCN5A (sodium voltage-gated channel alpha subunit 5)
- SNTA1 (syntrophin alpha 1)
- CACNB1 (calcium voltage-gated channel auxiliary subunit beta 1)
- ALG10B (ALG10 alpha-1,2-glucosyltransferase B)
- PRKACA (protein kinase cAMP-activated catalytic subunit alpha)
- FXYD2 (FXYD domain containing ion transport regulator 2)
- ABCC8 (ATP binding cassette subfamily C member 8)
- KCNJ2 (potassium inwardly rectifying channel subfamily J member 2)
- ATP1A2 (ATPase Na+/K+ transporting subunit alpha 2)
- SNTB2 (syntrophin beta 2)
- CACNA1C (calcium voltage-gated channel subunit alpha1 C)
- ADRB1 (adrenoceptor beta 1)
- HCN4 (hyperpolarization activated cyclic nucleotide gated potassium channel 4)
- KCNJ3 (potassium inwardly rectifying channel subfamily J member 3)
- ATP1B1 (ATPase Na+/K+ transporting subunit beta 1)
- ATP1B2 (ATPase Na+/K+ transporting subunit beta 2)
- PRKAR1A (protein kinase cAMP-dependent type I regulatory subunit alpha)
- KCNJ4 (potassium inwardly rectifying channel subfamily J member 4)
- KCND3 (potassium voltage-gated channel subfamily D member 3)
- CACNA2D2 (calcium voltage-gated channel auxiliary subunit alpha2delta 2)
- RYR2 (ryanodine receptor 2)
- KCNA5 (potassium voltage-gated channel subfamily A member 5)
- CACNA1G (calcium voltage-gated channel subunit alpha1 G)
- ATP1B4 (ATPase Na+/K+ transporting family member beta 4)
- KCNJ11 (potassium inwardly rectifying channel subfamily J member 11)
